Organism: Mus musculus
Source: Alliance of Genome Resources disease annotations
Evidence codes: IEA electronic annotation

Associated genes (1):
- C8a: implicated via orthology, IEA based on C8A (Hsa)

Disease: type I complement component 8 deficiency
A complement deficiency that is characterized by deficiency of the alpha subunit of complement protein 8, which causes increased susceptibility to recurrent bacterial infections, especially to Neisseria meningitidis, and has material basis in autosomal recessive inheritance of mutation in the C8A gene, which produces the alpha subunit of complement component 8 important in forming membrane attack complexes.
Identifier: DOID:0060301
Synonyms: C8AG DEFICIENCY; C8 ALPHA-GAMMA DEFICIENCY; C8A-RELATED CONDITION; C8D1; C8 deficiency type I
Parent terms: is a hypersensitivity reaction type III disease; is a complement deficiency
